Gene list: BL2292 (BTBD12)
Species: Homo sapiens
Database: Harmonizome dataset NURSA Protein Complexes
Set type: protein complex
Association: protein-protein complex associations by identification of protein in complex recovered using IP-MS
Measurement: protein complex by immuno-precipitation followed by mass spectrometry

Genes (414):
ACAD8, ACADVL, ACTB, ACTC1, ACTL6A, AHCY, AKAP8, AKR7A2, ALDOA, ANKZF1, ANLN, ANP32B, ANXA1, ANXA2, API5, ARFGAP3, ARHGAP21, ARHGEF12, ARHGEF2, ARID2, ATP8B2, BAG2, BARD1, BAZ1B, BRIX1,
BUB3, C4B, CALR, CALU, CAPRIN1, CCAR2, CCT2, CCT3, CCT5, CCT8, CDC42EP4, CDC5L, CDK11A, CEP170, CHERP, CIT, CKAP5, CLASP1, CLASP2, CLIC1, CLTC, CLTCL1, CMAS, CNOT1, COASY,
COPA, COPG1, CPS1, CPSF6, CPSF7, CSE1L, CTTN, DACT1, DARS1, DCD, DDX17, DDX18, DDX19A, DDX21, DDX39A, DDX3X, DDX3Y, DDX42, DDX46, DDX5, DDX50, DDX52, DHX15, DHX9, DIAPH1,
DIDO1, DKC1, DNAH14, DNAJA1, DNM2, DOCK8, DSP, DYNC1I2, EBNA1BP2, EEF1A1, EEF1A2, EEF1D, EEF1G, EEF2, EFCAB7, EFTUD2, EHMT1, EIF2S1, EIF3G, EIF4A1, EIF4A2, EIF4A3, EIF4G1, EIF4G3, ELAVL1,
ELOA, EME1, ENO1, EPB41L2, EPRS1, ERCC1, ERCC4, EXOSC10, EXOSC6, EXOSC7, EXOSC9, FASN, FAT1, FBLL1, FEN1, FIP1L1, FLYWCH2, FNBP4, FTH1, FUBP1, FUBP3, GAPDH, GAPVD1, GATAD2A, GATAD2B,
GCN1, GEMIN5, GNL3L, GTF2I, GTF3C1, GTF3C2, GTF3C3, GTF3C5, GTPBP4, GTSE1, GYG1, GYS1, H1-1, H1-3, HCFC1, HDAC1, HDLBP, HLTF, HNRNPA0, HNRNPA1, HNRNPA2B1, HNRNPA3, HNRNPC, HNRNPD, HNRNPF,
HNRNPH3, HNRNPK, HNRNPL, HNRNPM, HNRNPR, HNRNPU, HNRNPUL1, HP1BP3, HPS6, HSP90AA1, HSP90AB1, HSP90B1, HSPA1B, HSPA1L, HSPA5, HSPA6, HSPA8, HSPA9, HSPB1, HSPBP1, HSPD1, HYOU1, IGF2BP2, IGF2BP3, ILF2,
INTS1, INTS4, IPO5, IPO7, IQGAP1, KDM1A, KHDRBS1, KIF11, KIF14, KIF20A, KIF23, KMT2C, KPNB1, KRR1, LARS1, LAS1L, LDHA, LMNA, LYAR, MAD2L1, MAGED2, MAP2K2, MATR3, MIS18A, MKI67,
MLX, MOB1A, MSH6, MTA1, MTA2, MTREX, MUS81, MYBBP1A, MYH9, NACA, NAT10, NCAPD3, NDRG1, NELFA, NELFB, NIBAN2, NIFK, NOLC1, NOP2, NOP56, NOP58, NPM1, NUCLEOLIN, NUDC, NUDT21,
NUMA1, NUP153, NUP155, OIP5, PABPC1, PAPSS2, PARP1, PATL1, PBRM1, PCBP1, PCBP2, PDCD11, PDCD6IP, PFKP, PGK1, PHF21A, PHF8, PHGDH, PKM, PLOD3, POLD2, POLDIP3, POLR1A, POLR1B, POLR1C,
POLR1G, POU2F3, PPCS, PPP1CB, PPP1CC, PRDX1, PRDX2, PRDX4, PRPF19, PRPF3, PRPF6, PRPF8, PTBP1, PTPRU, PUF60, PUM1, PWP2, RACGAP1, RAD18, RAD50, RAN, RANGAP1, RBBP8, RBM10, RBM14,
RBM15, RBM25, RBM28, RBM39, RBMXL1, RCN1, RCOR1, RFC1, RFC2, RFC3, RFC4, RFC5, RFX5, RIF1, RIN1, RNH1, RPL10, RPL10A, RPL11, RPL13, RPL13A, RPL14, RPL15, RPL17P39, RPL18,
RPL19, RPL21, RPL23A, RPL29, RPL3, RPL4, RPL6, RPL7, RPL7A, RPL8, RPL9, RPLP0, RPRD2, RPS2, RPS27A, RPS3A, RPS4X, RPS4Y1, RPS6, RPS8, RPS9, RRP12, RUVBL1, RUVBL2, RXRB,
SAFB, SCAF11, SCAF4, SCAF8, SCUBE3, SEPTIN2, SEPTIN9, SET, SF3A1, SF3B2, SF3B3, SFN, SFPQ, SHCBP1, SLTM, SLX1A, SLX1B, SLX4, SLX4IP, SMARCA1, SMARCA4, SMARCA5, SMARCC2, SMC1A, SMC3,
SND1, SNRNP200, SNRPB2, SPATS2L, SPIRE2, SPTBN1, SSBP4, STAG2, SUGT1, SV2A, SYMPK, SYNE2, TAF10, TAF15, TAF6, TARDBP, TASOR, TBL3, TCOF1, TCP1, TERF2, TERF2IP, TKT, TMPO, TOP1,
TOP1MT, TOP2A, TOP2B, TPI1, TRIM21, TRIM28, TRIP13, TUBA1B, TUBA3E, TUBAL3, TUBB, TUBB4B, U2AF2, U2SURP, UBA1, VIM, VIRMA, VPS26A, WDR3, WDR36, WDR5, WDR74, WIZ, WRNIP1, XPO1,
XRCC5, XRCC6, YBX1, YEATS4, YWHAB, YWHAE, YWHAG, YWHAQ, ZBTB43, ZC3H13, ZC3HAV1, ZMYM1, ZNF326, ZSWIM8
